Organism: Homo sapiens
Source: Enrichr library Rare Diseases AutoRIF ARCHS4 Predictions
Set type: genes associated with a disease
Resource: https://amp.pharm.mssm.edu/geneshot/

Genes (200):
ABCD1, ABHD12, ACO1, ACP2, ACP5, ACTN1, ADAM9, AMPD3, ANPEP, ANXA5, APLP2, APOC1, ARHGAP31, ARHGEF10L, ARHGEF11, ARL8A, ATRN, BCL3, C1QA, C1QC, C1R, C1S, C2, CAPG, CAPNS1,
CD14, CD151, CD163, CD63, CD68, CD81, CDC42BPB, CDC50A, CEBPB, CHMP4B, CHPF, CHPF2, CLCN7, CLPTM1, CTSA, CTSB, CTSD, CTSL, CTSZ, CXCL16, CYFIP1, CYP27A1, DRAM1, EHD2, EMILIN1,
EMILIN2, ENG, EPAS1, EPB41L3, EPHX1, FAM20C, FCGRT, FN1, FOSL2, FTL, FURIN, GAA, GBA1, GLUD1, GM2A, GNS, GPR84, GRINA, GRN, GSN, H6PD, HDLBP, HEXB, HMOX1, HTRA1,
ICAM1, IER3, IFI30, IFNGR2, IL13RA1, INF2, ITGB1, ITGB5, LAMB2, LAMP1, LASP1, LGMN, LHFPL2, LILRB4, LMNA, LRP1, LRP10, LTBP2, MAFG, MAN2B1, MAPKAPK2, METRNL, MGAT1, MGAT4B, MINK1,
MMP14, MMP19, MOGS, MRC2, MSC, MVP, MXRA8, MYO1C, MYO9B, MYOF, NAGLU, NBL1, NDST1, NFE2L1, NIBAN2, NINJ1, NOMO2, NPC2, NR1H3, NUCB1, OAF, OGFR, OLFML2B, P4HB, PDXK,
PFKFB3, PI4K2A, PLAUR, PLD3, PLEKHM2, PLEKHO2, PLOD1, PLXNB2, PLXND1, PNPLA6, PPARD, PSAP, PVR, PXDC1, RAB11FIP5, RAB35, RAB5C, RAB7B, RCN3, RNASE1, RRAS, RRBP1, SBNO2, SCARB2, SDF4,
SEC61A1, SELENOP, SH3PXD2A, SIRPA, SLC12A4, SLC15A3, SLC16A3, SLC36A1, SLC38A10, SLC39A13, SLC39A14, SLC39A7, SLCO2B1, SMPD1, SNX33, SNX9, SORBS3, SPHK1, SPSB1, SQOR, SQSTM1, SRC, SRXN1, STAB1, STEAP3,
SURF4, TAOK2, TBC1D2, TBC1D2B, TBC1D9B, TFE3, TGFBI, TGOLN2, TICAM1, TIMP2, TMBIM1, TMEM127, TMEM51, TMEM63B, TNFRSF1A, TNIP1, TNS3, TOM1, TPCN1, TPM4, TRIP10, TSPAN4, TTYH3, VSIG4, ZDHHC5

Gene set: Familial transthyretin amyloidosis
